Organism: Rattus norvegicus
Source: Alliance of Genome Resources disease annotations
Evidence codes: IEA electronic annotation

Associated genes (1):
- Chrm3 (cholinergic receptor, muscarinic 3): implicated via orthology, IEA based on CHRM3 (Hsa)

Disease: prune belly syndrome
A syndrome that is characterized by megacystis with disorganized detrusor muscle, cryptorchidism, and thin abdominal musculature with overlying lax skin and that has material basis in homozygous mutation in the CHRM3 gene on chromosome 1q43.
Identifier: DOID:0060889
Synonyms: abdominal muscle deficiency syndrome; absence of abdominal muscles with urinary tract abnormality and cryptorchidism; congenital absence of the abdominal muscles; Eagle-Barrett syndrome; EGBRS; Obrinsky syndrome
Parent terms: is a autosomal recessive disease; is a syndrome; is a Multiple Abnormalities
